Organism: Drosophila melanogaster
Source: FlyEnrichr library GO Biological Process GeneRIF
Set type: genes linked to the term through PubMed papers that mention both

Genes (15):
Fer2LCH Itpr 5740245 ALiX cindr lqf Fer1HCH arm Catsup N shrb sbr Fas3 Ser Btk

Gene set: intercellular transport (GO:0010496)
